Organism: Homo sapiens
Source: Harmonizome dataset GO Biological Process Annotations 2025
Set type: biological process
Association: gene-biological process associations from curated gene annotations
Measurement: association by literature curation

Genes (12):
- BCL11B (BCL11 transcription factor B)
- ATL2 (atlastin GTPase 2)
- VAPB (VAMP associated protein B and C)
- STEEP1 (STING1 ER exit protein 1)
- VCPIP1 (valosin containing protein interacting protein 1)
- RTN4 (reticulon 4)
- BNIP1 (BCL2 interacting protein 1)
- STX18 (syntaxin 18)
- REEP5 (receptor accessory protein 5)
- TRDN (triadin)
- LPCAT3 (lysophosphatidylcholine acyltransferase 3)
- ARL6IP1 (ARL6 interacting reticulophagy regulator 1)

Gene set: endoplasmic reticulum membrane organization
A process that is carried out at the cellular level which results in the assembly, arrangement of constituent parts, or disassembly of an endoplasmic reticulum membrane. (Gene Ontology, GO_0090158)
Link: http://amigo.geneontology.org/amigo/term/GO:0090158
